Intestine_Jinawath04_1553genes
Homo sapiens, GeneSigDB

SuppTable 2. 1 553 Down-regulated genes in diffuse-type gastric cancer

Tissue: Intestine
Study organism: Human
Platform: Custom cDNA Array
Source paper: PMID 15273739, SuppTable21

Genes (1216):
HBA1, ITPRIPL2, NUPR1, DHDDS, ACVR2B, GTF3C4, RHOBTB1, PGF, FPR2, BLVRB, CD79A, CD80, TCF19, NKRF, MPC1, RHBDL1, CEP41, MTFMT, VWA1, GADD45A, LMLN, C18orf32, BMP3, RANGAP1, JUN,
KCNIP3, ZBTB43, RBM25, TMEM18, PEX19, TACC3, CCND1, NDUFA10, HCRTR1, ASPRV1, LOX, COQ4, ACO1, VPS9D1, RAB27B, RGS8, SLC22A4, AC004410.1, ID2, FAM171A1, TNS2, SIRT4, CPD, HNF4A, ZNHIT1,
SLC22A15, PEX12, BRD10, CHCHD3, PDE3A, SSTR5, EPHX2, OTUD7B, FAM3D, MAPK3, SCAMP2, SNAPC3, LIN7A, KRT71, MTARC2, ALDH1A1, NCOR1, MYO16, PAPSS1, HIP1R, MICA, KCNS1, GNAQ, PIK3C3, GCKR,
UGCG, CCDC15, IGHM, SECTM1, MBOAT2, LCE2B, ESRP1, KCNC4, DNAJA3, PPFIBP2, MX1, SLFN12, IGHMBP2, TNIP1, ABCA1, NPEPPS, EEIG2, LIMS1, UBASH3B, PSME3, PKP3, PHF1, GPRC5C, CTNNBL1, ARMC12,
ACVR2A, SVOP, CSF3, PJA2, THSD4, MUSTN1, FLNB, ITSN1, SMC4, RBFOX2, MT1X, GRIN2A, PRSS8, LIF, DNAJC10, TPM2, KRT4, RAB8A, UBOX5, EMC7, CD2, AKR1C4, OAT, ECI2, BYSL,
LIMK2, HOXB6, GYPE, SHBG, CCDC138, SLU7, VPS26C, PIGP, SI, FOXO3, ANKH, PAWR, N4BP2L2, LGALS2, PRDM4, BAZ2B, GPER1, PPM1A, NPY4R, PTGFR, PPP1R1A, FOXK2, FRAS1, UBE4A, MASP2,
NFASC, PMM1, WSB1, ZFYVE1, SEMA4A, FNDC3B, CELF2, AC008810.1, CA2, PREX1, CD2AP, SERPINB1, CDC42BPA, BRAF, NSUN3, MED13L, ANXA7, CYP3A5, NAXD, OGDH, RNF144B, ANPEP, TMEM167A, SMIM7, NBR1,
CCR7, STAR, ATP2A1, P4HTM, DHCR24, DNAJC13, AGXT2, HAUS6, FBP1, PTPRJ, LRRN3, COA6, COPB2, TM9SF3, FAM3B, NR3C2, CDC14B, PRPF40A, TADA2A, BCAT2, MEF2A, DHX8, ITGA2B, CBLIF, PAQR8,
GKN1, ALDH3A1, CLVS1, CLU, SLC29A2, ACYP2, MAP3K4, MARVELD2, ETNK1, ZG16B, NDUFS2, ALDOB, STAT3, SYK, TNIK, SLC30A10, JADE1, ITIH1, SEC11C, B3GNT3, TBC1D2B, AHNAK, GRAMD1A, CDS1, ANKRD44,
CSMD1, SLC25A4, KCNJ16, FAM20C, VSIR, ATP2A3, ST8SIA1, UTY, DGKG, SPEF1, DAO, CCND2, VSNL1, PHYHIPL, KRT20, EIF4G3, ZNF133, INPP5E, TJP2, CAV1, PRM1, TFF2, CCKBR, HYAL3, TP53,
HYI, POLDIP3, SCG5, HTATSF1, MB21D2, PBX3, NFKBIA, TSC22D3, NCBP3, PPP1CB, TXN2, PURA, PRR4, CXCL17, RRAGB, CHRNA5, SLC75A1, TRIB1, SH3BGRL2, AC090651.1, PIGN, SYNJ2BP, YKT6, CCL25, AKR1C2,
ADIRF, ASB7, ARAF, HSPA13, ITPR3, ARPC1A, RNASE1, ZBTB21, RDX, CYSTM1, SMAD2, TMEM200B, PXMP2, HIPK2, MTHFD1L, AUH, QKI, HCRTR2, LY96, HDHD3, TPD52, RHOF, DHX57, ELL3, TNRC6B,
ADAM11, SUV39H1, DPF3, SIPA1L1, TBC1D4, ATF7IP, CAB39, TSC2, FAP, DDIT4, SLC22A16, DNM2, HADH, GNAI2, BCAR3, SPATS2L, MT2A, ATP6V0A2, H4C15, PPARA, BIVM, PIP4K2C, HTR2A, PRKCA, HPGD,
MRPL9, HEXA, CERS1, ZP2, AIFM2, RPL10, RBP7, RNF166, S100P, PABPC1L, AC091390.3, CHD5, POMC, AC004381.6, NEURL1, LRRC8C, MXD4, SPECC1, CCDC14, ACOT2, CDK12, CSDC2, CLN5, ATP11B, MKNK1,
PCYT1A, DGKA, HECTD1, AKR1C3, GABRG3, STX10, STAU2, DHPS, CD8B, NLRC5, MAPK9, CFAP299, HACL2, SETD1A, EEIG1, SLC25A1, CPEB4, DNAJB2, LTBP2, GFRA2, CHRNA2, EYA3, ALDH3A2, TEX10, ANGPT2,
XPA, VPS50, FZD10, P2RY1, REG1B, DDX3Y, COQ8A, CYP3A7, FABP1, GON4L, MOGS, LIME1, NHERF2, CTNNA2, RHBDF1, GSN, ASNS, GLYCTK, SETD5, RBM6, EP400, ENTPD2, RBL1, DEAF1, C1orf115,
SH3RF2, KMT5B, CCT6B, RFC5, RNF175, SLC4A1AP, ERI1, DNAJB5, ZNF385B, SPATA24, KCTD4, TK2, VPS35L, FOXD1, TRIM9, TMEM116, MOXD1, ZZEF1, TBCB, PTRHD1, PARM1, COL4A3, AP1B1, SORL1, PHYHIP,
GSTA1, FXYD3, UAP1, AGPS, SLC61A1, MAL, IL7, MAGI1, DCT, BNC2, ERBIN, SYTL2, ESR2, TBK1, ZCCHC2, NFX1, HMGCS2, MGAT4A, RNF213, COPS3, EFEMP1, P2RX4, RAB35, LRCH3, PCSK6,
BTBD16, FRY, CCNDBP1, RGCC, ITPA, SAR1A, BRCA2, ABRACL, IMPA2, TSPAN1, ZFHX4, C5, PTPRM, CRISP3, USP54, PTPN21, PGM2L1, TJP3, CHKA, JCHAIN, CTSK, XBP1, RBMX2, SHROOM3, DAPL1,
SCN4A, AMER2, AC093799.1, ASPM, CSTF1, ZBTB7C, LMO7, UBL3, BOD1, NT5C3A, ENPP1, SRRT, CDK13, LIG3, ARMH4, MAP3K12, OTUD1, STOX2, NTM, CYP2S1, BCL11B, SYNE4, KCNB2, MTRFR, DYRK1A,
GASK1B, CLPS, SLC27A3, ECSIT, PPP2R5A, RAB3D, DHRS3, RHO, PDLIM5, MYRIP, GALNT2, NUCB2, ZNF652, CCNG1, TMEM245, SNAP23, ERCC5, PLAC8, SEC23IP, RHOBTB3, GALNT6, HELQ, GDAP1L1, ADIPOR2, LDHB,
C8A, PSMC2, GRIN2B, OPCML, PAIP2, SAMD4A, ZCCHC7, CFLAR, CLEC16A, RXRA, KPLCE, ARHGAP26, GLUD1, SNX2, ERLEC1, FCN3, NPAT, PRMT2, MCM3AP, SLC25A11, TENT5C, PTGR3, TMSB4X, NECTIN3, CAPN2,
GMDS, EFNA5, GOLM1, RASGRF1, TPM1, IFI27, HCN3, CDC42EP3, ACOX3, TOX4, USP33, PDCD4, CAMKK2, OLIG2, IL1R2, SRP19, TAF13, ATF4, ADRA1B, VPS33A, CAMTA1, RAB27A, SMAP2, MAGEA2, PAX2,
ACTR8, DHODH, MMP12, POLR2E, ACAP1, NT5C3B, FXR2, SSX2IP, BCR, TSC22D1, GOLGA3, DRG2, H1-0, IMPA1, AKR1B10, USO1, CPA2, LYST, KIAA0319L, LSM4, TMEM37, SFSWAP, SEPTIN4, POLR3C, MICAL1,
TKFC, RIOK3, PF4, ADAMTS5, CDKN2D, WDR27, RAP2A, IDE, PIK3R1, ACSS2, TNPO1, ADSS1, NOTCH2NLA, KPNA5, TTC17, MACO1, EPB41, FAM13B, MAP6, SDCBP, SNX14, THBS2, MECOM, TACO1, WTAP,
ASB13, OAF, TM4SF5, ARID4A, ALAS1, DBNL, RAP2B, FEM1C, EPS15, ARHGEF40, TET3, ZBTB16, GALNT5, ANO2, C2CD3, SQSTM1, F2, MIER1, YPEL5, CPT1C, POGZ, ITPR2, ARFIP1, PPP3CC, GNAL,
MYH7, AGAP1, CA5B, YWHAH, ZNF175, LDB3, HSD11B1L, RPA4, BAD, NEDD4L, FAM120AOS, MAP7D2, ZNF599, ADGRG2, ADCY7, CPT1A, PDGFA, STAC, FCER2, PHF20, TSPO, SYNJ1, MTMR11, SPZ1, KLC1,
RET, RALGAPA2, ZNF467, KMT2E, MUC6, CTNNA1, OSBPL11, SLC5A5, MRPL27, ACSS1, C1orf53, CASKIN1, SLC44A4, TAGLN2, ZBTB20, GPAT3, MUC1, CYP2C18, PSMB2, WAS, LMO4, PPIL6, MTCL3, OSGEP, PRKCE,
PPIG, ASPHD2, INHA, LOXL2, CREB5, GRM8, IBSP, TNFSF13, RHOJ, IRF3, MID2, MEIS2, HERC1, PTGES3, NAGK, ABCB6, KCTD15, CARINH, BCL2L15, SLC35F3, BNIP1, SMAD1, SLC60A1, PPARG, CLK3,
SLC7A8, PAK1, AAK1, LGALS9, CHGA, ARFGAP1, AC092037.1, SCN2B, GBP1, DEF6, CRIPAK, KITLG, TSGA10, NR2F2, ZNF266, ADH1A, KIF9, POGK, IHH, ADAM21, EIF2B1, PCP4L1, CST7, PDZK1, NPAS1,
BIRC6, PDE4A, UGT1A1, ZNF226, FGF19, ASPSCR1, LRP8, THRA, SGK1, POC5, SLC25A14, MYEOV, CENPI, BCL2L14, BFSP1, STK24, LIMK1, IRS4, FHL2, AKR7A2, ZNF20, CFC1, SENP7, TRAPPC13, RC3H2,
TUBD1, CDH11, CDH4, GABBR1, CNP, LRFN4, AFDN, SEMA3B, NUCB1, TTC39A, SCAND2P, REG3A, MADD, GALNT10, AP1G2, KANK2, VILL, TST, ENAH, NKAIN1, SOX2, P4HB, HDAC7, USP3, COQ8B,
TRIQK, TFR2, ITGA8, PAPPA, CSF2RA, SEC24D, MEX3A, TCN1, CARS1, HOXC13, XPOT, PDZK1IP1, LILRA3, C2CD2L, ITGB5, LMO3, PCDH17, BORCS8-MEF2B, KCNQ2, PARP16, PPP1R9A, KCNT2, MCUR1, LRP2, HRG,
SBF2, CHAF1B, TMEM60, KLHL42, AL713999.6, DSP, PTK6, ICAM1, SLC49A4, KCNK1, MT1E, TEDC1, IGIP, CLCN7, KIN, ERG, CEP72, PCDH9, PRDM2, EZH1, RFXAP, ZNF331, MORN3, TEF, ABCD3,
MOG, GSTT2, KLF3, CBLB, NAA16, RAB32, CDIPT, PGR, GADD45GIP1, E2F1, DNMBP, GIGYF1, INF2, SRF, TMBIM1, CACNG1, VSIG2, SUCLG2, CYB561D2, APLN, RNF128, PRICKLE2, CDKN2C, CTSS, ARFIP2,
MLLT10, FOXO1, TMEM223, CD59, CHPT1, MAN2B1, HTR5A, SH2D4A, LPAR2, FKBP2, VPS13A, MAGEB3, IFI27L1, PHKG2, MTURN, NUP133, MBOAT1, ZNF415, HOXA2, DIO3, ZBTB7A, FER, STRADB, SERPINI1, COA5,
SKI, MON1A, LYPD6B, CX3CL1, ABCA5, TCIRG1, RAB5C, TREML1, FOSL2, STK38, SERPINA7, PLXND1, DNAJC19, GOSR1, TATDN1, SRSF4, RGS16, ABHD14B, HK1, PRICKLE1, CDC23, SH3GL1, FKBP5, RENBP, USP11,
REG1A, STYX, TOB2, SCD5, DDIAS, ABCC1, UBE2G1, ERCC3, ADCK2, SLC25A20, TENT5A, HOXA10, DHX29, VMP1, PTPN18, ARPP19, HSD17B2, GLI3, SLC1A2, BPTF, BLZF1, IGFBP2, CEP20, EPS8L1, PLEKHG5,
RUFY1, ERO1B, DCAF5, AGR2, HABP2, SPATA13, PDXDC1, TASOR, AFF4, ATF1, MCC, NFAT5, SEC22C, GDPD3, ADAM12, SLC35G6, ABLIM1, DHRS7, ACAD8, TBXAS1, ATP6V1C2, AQP6, ZAP70, MYRF, ZSWIM3,
BCHE, HIF1AN, WBP2, MANBA, CD28, GRIN2D, RETSAT, GYPB, NECTIN2, DHX35, SEZ6, ULK4, TAF5L, CCNF, SUN1, SLC22A1, ST7L, RNF40, FCGBP, SAP30, MED1, CCNI, FBXW4, GRM7, OGFOD1,
ARSB, ATP5PO, MYH3, LTF, ZNF396, CDC42BPB, RNF103, NADSYN1, WBP1L, HMGB3, CD3G, TRIM41, USP4, SEZ6L2, C2CD4B, PRRG1, HMGCL, CTLA4, SRPX, MZT1, TMEM181, NIF3L1, QSOX1, TBC1D22A, PGD,
BPI, COXFA4L3, NSMCE2, IDS, KAT2B, SYTL1, BLNK, A2M, CRADD, DNAJB8, PBX1, SMAD4, MDH1B, SYTL5, CETP, EDNRA, CEP78, EVA1C, GATAD2A, IK, RRBP1, SRRM3, ZNHIT3, CYB5A, RLIM,
SDCBP2, HPCAL1, DOCK4, COL9A1, WNT8B, TES, DENND2B, PGC, INSR, ZNF582, SRPK2, LIG1, RHPN2, FABP3, MKNK2, GSTA3, DYNC1LI2, NDRG1, ARID4B, IFT88, KLF6, ALPK3, ALPI, SLC35D2, CCR9,
ADRA1D, MVP, PCSK1, HES1, TAPBP, NIPAL3, NUDT7, GID4, OSBPL3, TTC3, LYZL4, NDN, LEMD3, PPP5C, ATRX, LTBP1, SLC9A1, ADAM15, SLC7A11, BICDL1, DCC, IL2RG, ZC3H7B, SAXO5, HDAC9,
LMBR1, DNAJC16, PUM3, SPAG6, ZNF16, CEACAM4, ATP6V1B1, MYOF, ZNF460, EHD1, TLE2, S100A3, TFF1, CAMK2D, A1BG, SMPD2, SLC22A23, KMT2A, THAP7, MLPH, ADCYAP1R1, MMP19, MBP, CHIC2, AP1G1,
ACAA1, FAM131B, PGA3, GEM, PINK1, SH3RF1, ZNF143, TMEM263, PXDC1, PALLD, SMPD1, ARPIN, WDFY2, SPMIP8, ADH1C, ATP6V0A1, PSCA, TMT1A, PTTG1IP, CSNK2A2, LSM6, MANF, VWA3B, TLN1, PRM2,
FGD6, GABRA4, S1PR1, NDUFS1, MCU, LATS2, SORBS2, LAMTOR1, B3GALT4, NCOA3, CKAP4, RHCE, AQP2, DCAF7, CDC42EP1, CLIP2, GPA33, NQO1, KANSL1L, SLC6A8, RAG1, APBB2, XK, ACTA1, NKX2-5,
TIMM17A, TAGLN, INPP5A, MARCKS, SP100, ATP4B, PCDHA6, SINHCAF, RRH, OXNAD1, DEFA6, PRRT1, TRADD, IPPK, LRRC40, MEIS1, ZNF609, GALE, TBCD, CIMAP3, CCL13, ATP5ME, SLC66A3, ENOSF1, SIDT2,
TAL1, ZNF320, PCNX1, LSS, MUC5B, MPDU1, UGT8, ITPKB, ABHD6, ACOX1, CUL2, BFAR, TAX1BP3, FAM120B, MAEL, MAP3K13
